lateral attachment of mitotic spindle microtubules to kinetochore
Homo sapiens, Gene Ontology annotations

The cellular process in which sister chromatids become laterally attached to spindle microtubules as part of mitotic metaphase plate congression. Attachment precedes migration along microtubules towards the spindle equator (metaphase plate).

Identifier: GO:0099607
Parent terms: is a attachment of mitotic spindle microtubules to kinetochore
Aspect: biological process
Evidence codes: IMP mutant phenotype

Genes annotated directly (1):
- CENPE (centromere protein E): involved in, IMP PMID:23891108
